phosphatidylinositol-3-phosphatase activity
Homo sapiens, miEAA, miRPathDB GO Molecular function mature

microRNAs (3):
- hsa-miR-103a-3p
- hsa-miR-106b-3p
- hsa-miR-92a-3p
